# GOBP_REGULATION_OF_REPRODUCTIVE_PROCESS

Organism: Homo sapiens
Source: MSigDB 2026.2.Hs, GO biological process

regulation of reproductive process

Members (147):
ACVR1B, ACVR1C, ADAM7, AGO2, ANAPC1, ANAPC10, ANAPC11, ANAPC13, ANAPC15, ANAPC16, ANAPC2, ANAPC4, ANAPC5, ANAPC7, ANKRD31, APELA, ARHGDIB, ASPM, ASTL, BNC1, C1QBP, C9orf78, CACNA1H, CALR, CCDC87,
CCR6, CDC16, CDC20, CDC23, CDC25A, CDC25B, CDC25C, CDC26, CDC27, CFAP206, CFAP69, CHFR, CIB1, CITED2, CLXN, CNTD1, DEFB1, DHX37, DMRT1, DUSP1, EDNRB, EPPIN, FAM170B, FBXO43, FBXO5,
FZR1, GCM1, GDF9, GJA1, GLRA1, HORMAD1, HORMAD2, HVCN1, HYAL3, IGF1, IHO1, INHBA, INHBB, INSR, INTS13, IQCF1, IRGC, KIF9, LHFPL2, MAPK15, MEIOC, MEIOSIN, METTL3, MIR15B, MIR16-1,
MOS, MYH9, NANOS2, NKX3-1, NLRP5, NODAL, NOX5, NPM2, NPPC, NPR2, NR5A1, OOEP, OXT, P2RY1, PAEP, PDIK1L, PGAM4, PKMYT1, PLA2G10, PLAT, PLCB1, PRDM14, PRDM9, PRSS37, PRSS58,
PSMA8, RAD1, RAD51AP1, RBM46, REDIC1, RETN, RNASE10, SEMG1, SEMG2, SIRT2, SMURF2, SOX9, SPATA22, SPINK13, SRY, STK35, STRA8, SULF1, SYDE1, TAC1, TAC3, TAC4, TACR1, TACR2, TACR3,
TCP11, TCP11X1, TCP11X2, TEX101, TIMP1, TMPRSS12, TPPP2, TRIP13, TTK, USP17L2, VEGFA, WEE2, WNT4, WT1, YTHDC2, YTHDF2, ZFPM2, ZP1, ZP2, ZP3, ZP4, ZWINT

Exact source: GO:2000241
